ACTL6B (Homo sapiens): relations recorded in MSigDB transcription factor motif sets

ACTL6B has its expression controlled by GTF3A; MEIS1; SMAD4; SP1.